Organism: Rattus norvegicus
Source: miEAA, miRBase Seed family mature

microRNAs (1):
- rno-miR-320-3p

microRNA set: AAAGCUG
